Organism: Mus musculus
Source: Gene Ontology annotations
Aspect: molecular function
Evidence codes: IEA electronic annotation; ISO sequence orthology; ISS sequence or structural similarity

Genes annotated directly (1):
- Gatm: enables, IEA; ISS; ISO

GO term: amidinotransferase activity
Catalysis of the reversible transfer of an amidino group to an acceptor.
Identifier: GO:0015067
Synonyms: transamidinase activity
Parent terms: is a transferase activity, transferring one-carbon groups
Child terms with annotated genes: glycine amidinotransferase activity (1)
